# retinal vasculopathy with cerebral leukodystrophy

Organism: Rattus norvegicus
Source: Alliance of Genome Resources disease annotations
Evidence codes: IEA electronic annotation

A vascular disease characterized by adult onset of microvascular endotheliopathy resulting in central nervous system degeneration with progressive loss of vision, stroke, motor impairment, and cognitive decline that has material basis in heterozygous mutation in TREX1 on chromosome 3p21.31.

Associated genes (1):
- Trex1 (three prime repair exonuclease 1): implicated via orthology, IEA based on TREX1 (Hsa)

Identifier: DOID:0111567
Synonyms: CRV; hereditary cerebroretinal vasculopathy; retinal vasculopathy and cerebral leukoencephalopathy; retinal vasculopathy with cerebral leukoencephalopathy and systemic manifestations; RVCL; RVCL-S
Parent terms: is a autosomal dominant disease; is a vascular disease; is a retinal disease; is a Hereditary Central Nervous System Demyelinating Diseases
